SETDB1_K562_hg19_2
Homo sapiens, Harmonizome dataset ENCODE Transcription Factor Binding Site Profiles

Set type: transcription factor binding site profile
Association: gene-transcription factor binding site profile associations by binding of transcription factor near transcription start site of gene in cell line
Measurement: transcription factor DNA-binding by ChIP-seq

Genes (47):
ACOX3 ACYP2 ADAR AGGF1 BLM CEP72 CFAP57 DDX11L2 DMAC2L EBNA1BP2 FAAH FEM1C FMC1 FN3K FNDC3A GORASP2 IFT88 KDM3A L2HGDH LOC153684 LRIF1 LUC7L2 MCC MCM3AP MIR4273
MIR4422 NOS3 POLE4 POM121L2 PRSS38 REEP3 RPL41 RSL24D1 SSU72 TAF7 THEM4 TMEM44 TOMM40 TRMT44 YBEY YPEL3 ZMYM6 ZNF22 ZNF22-AS1 ZNF280B ZNF562 ZSCAN12P1
